Thermosynechococcus vestitus BP-1: curated Gene Ontology annotations
Source: UniProt-GOA
Evidence codes: EXP inferred from experiment; IDA direct assay; IPI physical interaction; ISS sequence or structural similarity; TAS traceable author statement

carboxysome (cellular component, GO:0031470)
- cbbL (Ribulose bisphosphate carboxylase large chain): located in, EXP PMID:25041569
- ccmL (Carboxysome shell vertex protein CcmL): located in, ISS
- ccmM (Carboxysome assembly protein CcmM): located in, IDA PMID:20133749
- rbcX (RuBisCO chaperone RbcX): located in, EXP PMID:19081849

cytoplasm (cellular component, GO:0005737)
- cbbL: located in, EXP PMID:25041569
- raf1 (RuBisCO accumulation factor 1): located in, EXP PMID:25041569
- rbcX: located in, EXP PMID:19081849

photosystem II (cellular component, GO:0009523)
- psb27 (Photosystem II assembly factor lipoprotein Psb27): part of, IDA PMID:17114356

plasma membrane-derived thylakoid membrane (cellular component, GO:0031676)
- psb28 (Photosystem II assembly factor Psb28 protein): located in, EXP PMID:33846594
- atpE (ATP synthase subunit c): located in, EXP PMID:18206981
- cpcB (C-phycocyanin beta subunit): located in, EXP PMID:26306196
- psbA2 (Photosystem II protein D1 2): located in, EXP PMID:19219048
- atpA (ATP synthase subunit alpha): located in, EXP PMID:18206981
- psbJ (Photosystem II reaction center protein J): located in, EXP PMID:19219048; located in, EXP PMID:16355230; located in, EXP PMID:22665786
- atpG (ATP synthase gamma chain): located in, EXP PMID:18206981
- psbZ (Photosystem II reaction center protein Z): located in, EXP PMID:25043005; located in, EXP PMID:17967798; located in, EXP PMID:21367867
- psbH (Photosystem II reaction center protein H): located in, EXP PMID:25006873; located in, EXP PMID:25043005; located in, EXP PMID:33846594
- psbB (Photosystem II CP47 reaction center protein): located in, EXP PMID:25006873; located in, EXP PMID:20558739; located in, EXP PMID:33846594
- psbY (Photosystem II reaction center protein Y): located in, EXP PMID:20558739; located in, EXP PMID:19219048; located in, EXP PMID:17935689
- psb27: located in, EXP PMID:33846594
- psb30 (Photosystem II reaction center protein Psb30): located in, EXP PMID:22665786; located in, EXP PMID:25006873; located in, EXP PMID:33846594
- atpF (ATP synthase subunit b): located in, EXP PMID:20558739; located in, EXP PMID:18206981
- cpcA (C-phycocyanin alpha subunit): located in, EXP PMID:26306196
- psbK (Photosystem II reaction center protein K): located in, EXP PMID:19219048; located in, EXP PMID:25043005; located in, EXP PMID:14764885
- psbD1 (Photosystem II D2 protein): located in, EXP PMID:14764885; located in, EXP PMID:33846594; located in, EXP PMID:20558739
- psbX (Photosystem II reaction center protein X): located in, EXP PMID:25043005; located in, EXP PMID:17935689; located in, EXP PMID:33846594
- psaA (Photosystem I P700 chlorophyll a apoprotein A1): located in, EXP PMID:10066799; located in, EXP PMID:10066800; located in, EXP PMID:8901876
- atpC (ATP synthase epsilon chain): located in, EXP PMID:20558739; located in, EXP PMID:18206981
- psbF (Cytochrome b559 subunit beta): located in, EXP PMID:14764885; located in, EXP PMID:21367867; located in, EXP PMID:22665786
- psbA3 (Photosystem II protein D1 3): located in, EXP PMID:19219048
- psbE (Cytochrome b559 subunit alpha): located in, EXP PMID:23413188; located in, EXP PMID:16355230; located in, EXP PMID:20558739
- psbO (Photosystem II extrinsic protein O): located in, EXP PMID:23413188; located in, EXP PMID:19219048; located in, EXP PMID:25006873
- psbI (Photosystem II reaction center protein I): located in, EXP PMID:16355230; located in, EXP PMID:14764885; located in, EXP PMID:22665786
- psbM (Photosystem II reaction center protein M): located in, EXP PMID:19219048; located in, EXP PMID:20558739; located in, EXP PMID:17967798
- atpH (ATP synthase subunit delta): located in, EXP PMID:18206981; located in, EXP PMID:20558739
- psbL (Photosystem II reaction center protein L): located in, EXP PMID:16355230; located in, EXP PMID:25006873; located in, EXP PMID:19219048
- isiA (Iron stress-induced chlorophyll-binding protein): located in, ISS
- psbC (Photosystem II CP43 reaction center protein): located in, EXP PMID:33846594; located in, EXP PMID:21367867; located in, EXP PMID:25043005
- psbP (CyanoP): located in, EXP PMID:20698571
- psb34 (Photosystem II assembly protein Psb34): located in, EXP PMID:33846594
- psbA1 (Photosystem II protein D1 1): located in, EXP PMID:21367867; located in, EXP PMID:14764885; located in, EXP PMID:25006873
- psbU (Photosystem II extrinsic protein U): located in, EXP PMID:14764885; located in, EXP PMID:25043005; located in, EXP PMID:25006873
- psbT (Photosystem II reaction center protein T): located in, EXP PMID:17935689; located in, EXP PMID:25043005; located in, EXP PMID:19219048
- psaC (Photosystem I iron-sulfur center): located in, EXP PMID:11418848; located in, EXP PMID:8901876; located in, EXP PMID:10066799
- psbV (Photosystem II extrinsic protein V): located in, EXP PMID:23413188; located in, EXP PMID:25006873; located in, EXP PMID:20558739
- psbQ (CyanoQ): located in, EXP PMID:24838684
- atpD (ATP synthase subunit beta): located in, EXP PMID:18206981
- atpF2 (ATP synthase subunit b'): located in, EXP PMID:18206981; located in, EXP PMID:20558739

thylakoid (cellular component, GO:0009579)
- psb27: located in, IDA PMID:17114356

4 iron, 4 sulfur cluster binding (molecular function, GO:0051539)
- ispG (4-hydroxy-3-methylbut-2-en-1-yl diphosphate synthase (ferredoxin)): enables, IDA PMID:15792953

D-glycero-beta-D-manno-heptose 1,7-bisphosphate 7-phosphatase activity (molecular function, GO:0034200)
- gmhB (D-glycero-D-manno-heptose-1,7-bisphosphate 7-phosphatase): enables, ISS

O-succinylbenzoate synthase activity (molecular function, GO:0043748)
- menC (o-succinylbenzoate synthase): enables, EXP PMID:24872444

carbonate dehydratase activity (molecular function, GO:0004089)
- ccmM: enables, IDA PMID:20133749

electron transfer activity (molecular function, GO:0009055)
- petF1 (Ferredoxin-1): enables, IDA PMID:15792953
- ispG: enables, TAS PMID:15792953

identical protein binding (molecular function, GO:0042802)
- kaiA (Circadian clock oscillator protein KaiA): enables, IPI with UniProtKB:Q79V62 PMID:15003530; enables, IPI with UniProtKB:Q79V62 PMID:16628225
- kaiC (Circadian clock oscillator protein KaiC): enables, IPI with UniProtKB:Q79V60 PMID:15003530; enables, IPI with UniProtKB:Q79V60 PMID:16628225; enables, IPI with UniProtKB:Q79V60 PMID:17388688
- ccmK2 (Carboxysome shell protein CcmK2): enables, IPI with UniProtKB:Q8DKB2 PMID:22748766
- ccmK1 (Carboxysome shell protein CcmK1): enables, IPI with UniProtKB:Q8DKB3 PMID:22748766

kinase activity (molecular function, GO:0016301)
- kaiC: enables, IDA PMID:15003530

magnesium ion binding (molecular function, GO:0000287)
- gmhB: enables, ISS

oxygen evolving activity (molecular function, GO:0010242)
- psbD1: enables, EXP PMID:25006873; enables, EXP PMID:20558739
- psbA1: enables, EXP PMID:20558739; enables, EXP PMID:25006873

protein binding (molecular function, GO:0005515)
- cbbL: enables, IPI with UniProtKB:Q8DI26 PMID:25041569
- petF1: enables, IPI with UniProtKB:Q8DK70 PMID:15792953; enables, IPI with UniProtKB:Q8DLW1 PMID:19328793; enables, IPI with UniProtKB:Q8DL61 PMID:30573545
- kaiA: enables, IPI with UniProtKB:Q79V60 PMID:15003530; enables, IPI with UniProtKB:Q79V60 PMID:15256595; enables, IPI with UniProtKB:Q79V60 PMID:17388688
- raf1: enables, IPI with UniProtKB:Q8DIS5 PMID:25041569
- tlr2243 (PPM-type phosphatase domain-containing protein): enables, IPI with UniProtKB:P0A3F4 PMID:22212593
- kaiC: enables, IPI with UniProtKB:Q79V62 PMID:15003530; enables, IPI with UniProtKB:Q79V62 PMID:15256595; enables, IPI with UniProtKB:Q79V61 PMID:17388688
- ispG: enables, IPI with UniProtKB:P0A3C9 PMID:15792953
- ccmK2: enables, IPI with UniProtKB:Q8DKB3 PMID:22748766
- ndhD1 (NAD(P)H-quinone oxidoreductase chain 4 1): enables, IPI with UniProtKB:Q8DKX9 (occurs in bacterial thylakoid) PMID:15910282
- ndhF1 (NADH dehydrogenase subunit 5): enables, IPI with UniProtKB:Q8DKY0 (occurs in bacterial thylakoid) PMID:15910282
- kaiB (Circadian clock oscillator protein KaiB): enables, IPI with UniProtKB:Q79V60 PMID:17388688; enables, IPI with UniProtKB:Q79V60 PMID:17717528; enables, IPI with UniProtKB:Q79V60 PMID:18497745
- tlr0636 (DUF3252 domain-containing protein): enables, IPI with UniProtKB:P0A3C9 PMID:30573545
- ccmK1: enables, IPI with UniProtKB:Q8DKB2 PMID:22748766
- ho1 (heme oxygenase (biliverdin-producing)): enables, IPI with UniProtKB:P0A3C9 PMID:19328793

protein histidine kinase activity (molecular function, GO:0004673)
- sasA (Adaptive-response sensory kinase SasA): enables, EXP PMID:22512339
- cikA (Circadian input-output histidine kinase CikA): enables, ISS
- hik2 (Sensor histidine kinase Hik2): enables, ISS

protein homodimerization activity (molecular function, GO:0042803)
- hemF (Oxygen-dependent coproporphyrinogen-III oxidase): enables, ISS

ribulose-bisphosphate carboxylase activity (molecular function, GO:0016984)
- cbbL: enables, EXP PMID:25041569

structural constituent of carboxysome shell (molecular function, GO:0043886)
- ccmM: enables, IPI with UniProtKB:Q8DIS5, UniProtKB:Q8DIS7 PMID:30591587

sucrose synthase activity (molecular function, GO:0016157)
- susA (Sucrose synthase): enables, EXP PMID:23196182

transaldolase activity (molecular function, GO:0004801)
- tal (Transaldolase): enables, ISS

zinc ion binding (molecular function, GO:0008270)
- gmhB: enables, ISS
- ccmM: enables, IDA PMID:20133749

circadian rhythm (biological process, GO:0007623)
- kaiA: involved in, TAS PMID:15831759
- kaiC: involved in, TAS PMID:15831759
- sasA: involved in, IDA PMID:22512339

photosystem II assembly (biological process, GO:0010207)
- psb27: involved in, IDA PMID:17114356

photosystem II repair (biological process, GO:0010206)
- psb27: involved in, IDA PMID:17114356

ribulose bisphosphate carboxylase complex assembly (biological process, GO:0110102)
- raf1: involved in, IDA PMID:25041569
